Gene set: giant axon
Species: Homo sapiens
Database: Harmonizome dataset COMPARTMENTS Text-mining Protein Localization Evidence Scores
Description: Extremely large, unmyelinated axon found in invertebrates. Has high conduction speeds and is usually involved in panic or escape responses. (Gene Ontology, GO_0042757)
Set type: cellular component
Association: protein-cellular component associations from automated text-mining of biomedical literature
Measurement: association by text-mining

Genes (87):
GAN, NKX6-2, A4GALT, DCAF8, ST8SIA2, MGAM, MYO5A, SH3TC2, TTL, MPZ, C8G, POLL, MRRF, SLC75A1, SCN3A, FOLH1, LRRC25, BAG3, GKN1, SCN8A, GKN2, NEFL, DGKD, COQ7, ANAPC4,
TNFSF13B, BCHE, PRKCSH, COLEC12, CHKA, SDS, CNTN3, PMP22, MEOX2, OCM, CFAP410, SETD7, TNIP1, CSN1S1, SNHG12, MAP1S, COX17, ACTB, BTNL2, CALM3, CALM2, CALM1, NEFM, ACTG1, VIP,
KLK15, LIF, DNM2, APLP1, DNAH8, TRPC7, AGAP2, CLEC2A, NDEL1, LRP8, MAP4, DMRTA1, ACHE, DNAH9, DEK, NMT1, RNF31, CA2, ENPEP, EIF4G2, EDN3, KLHL2, SLC4A4, PLOD1, CRYGD,
HSPB1, RB1, CDC27, MAP2, CUL3, MAP3K5, PLA2G1B, MAPT, CHD4, AHSG, EPHA4, RAB5A
